# nitrate transmembrane transporter activity

Organism: Aspergillus nidulans FGSC A4
Source: Gene Ontology annotations
Aspect: molecular function
Evidence codes: IDA direct assay; IEA electronic annotation; IMP mutant phenotype

Enables the transfer of nitrate ions (NO3-) from one side of a membrane to the other.

Genes annotated directly (2):
- ANIA_00399 (protein nrtB): enables, IMP PMID:11707396; IMP PMID:18024100; IEA
- crnA (nitrate transporter crnA): enables, IDA PMID:11707396; IMP PMID:15545642; IMP PMID:15807540; IMP PMID:18024100; 1 more

Further genes annotated to more specific terms (1):
ANIA_08647

Identifier: GO:0015112
Parent terms: is a transmembrane transporter activity
Child terms with annotated genes: high-affinity secondary active nitrite transmembrane transporter activity (3)
